TCFL5 (transcription factor like 5)
Homo sapiens, ChEA3 tissue library, brain

Content: genes co-expressed with the factor in samples of this tissue

Co-expressed genes (300):
BCAS1, DAAM2, ERMN, FGF1, OPALIN, MOBP, MTURN, PKP4, CDK18, TMEM144, SEPTIN4, PLP1, CNTNAP4, LPAR1, PLEKHH1, MYRF, NDRG1, COBL, FOXO4, PRR18, SLCO1A2, ABCA2, TF, LMTK1, MBP,
CLDND1, TPPP, CARNS1, MOG, PPP1R16B, KCNJ10, SELENOP, CNDP1, TMEM63A, GJC2, ARHGEF37, PLEKHB1, CERCAM, PDK4, SEPTIN8, EVI2A, ITPK1, HCN2, SPOCK3, ARHGAP23, ZBTB47, TP53INP2, GLDN, BIN1, HAPLN2,
ENPP2, KIF1C, FKBP8, SYNJ2, LGI3, BCL2L2, SUN2, DNAJB2, PAIP2B, NDRG2, ADORA1, CTNNA3, GPRC5B, MTUS1, RP3-352A20.1, KCNJ9, SLAIN1, UGT8, ZCCHC24, RAPGEF5, GPIHBP1, CYP2J2, PLEKHM2, S100A1, FAM107A,
CLCA4, RAPGEF3, SIRPA, TMEM235, B3GAT1, SLC6A1, OMG, CBX7, MINK1, CNP, SOX10, SEC14L5, PXK, THRA, GAS7, PPP2R2C, HR, CSRP1, PACSIN1, GATM, RHOB, TMEM151A, PSD, LANCL1, NIPAL3,
BHLHE41, PHLDB1, HDAC11, KCNAB2, GRK2, KIF5A, BRSK1, TNS2, PRNP, ITPKB, TOM1L2, FAIM2, INF2, LYNX1, PLXNB3, HIPK2, MAFK, MAPK8IP1, TTYH2, SHTN1, ATP1A2, GPM6B, PDE8A, APLP1, NACC2,
TEF, CTSF, SRCIN1, ZNF365, SEPTIN5, AIFM3, GNG7, DNM1, JPH3, MBNL2, TMCC2, KLF9, ARHGEF25, PTGDS, TLE5, PADI2, FMNL2, AK5, SORT1, IGSF8, GNAO1, MAP4, GPR37, CPLX2, PHYHIP,
SOWAHA, BACE1, SLC17A7, MAPK8IP3, ABTB1, FBXL16, C2orf72, DKK3, HTRA1, VXN, DLG4, PPP3R1, RAP1GAP, ATP1A1, PPP1R1B, RPH3A, SLC25A23, SYN2, JADE2, SNCB, MAP3K10, DOCK9, DGKZ, KBTBD11, MGLL,
SYNGR1, PAQR6, ASPNAT, NCDN, RP5-1187M17.10, MADD, PREX1, SNTA1, CLSTN1, PTK2B, AHCYL1, ZBTB4, NCS1, FBXO41, DDN, CAMTA2, KNDC1, IQSEC3, CAMK2A, APBB1, DMTN, GABBR1, RAPGEF4, RAB11FIP4, HPCAL4,
KIFC2, TMEM278, TUBB4A, ARHGEF2, CA11, SH3GL2, EEF1A2, TNK2, NGEF, CRYAB, SH3GLB2, STX1B, AARS1, TNFSF12, OSBPL1A, EDIL3, FOLH1, MTSS2, MT-ND2, PRKAR1B, SHISA4, IQSEC1, RASGRF1, RUNDC3A, ABCA8,
SLC6A17, NFIX, SYN1, CALM3, SNPH, RAPGEFL1, NPEPPS, SLC12A5, KIAA0513, KCNK1, CNTNAP1, FXYD1, CAMKK1, HID1, JPH4, MYO15B, GIT1, MAN2A2, ROGDI, SPRYD3, ATP6V1G2, DCTN1, KIF13B, KCNIP2, MYH14,
ENDOD1, CD99L2, SH3GL3, SEMA3G, ADAP1, CRACDL, PPP1R9B, ZER1, SCN2B, PDZD4, S100B, FA2H, GABARAPL1, DIRAS1, HPCA, WBP2, AC255361.1, PRKCZ, MAPRE3, PLCL1, GLUL, RP11-250H24.2, ELMO1, ANLN, NRGN,
ARHGEF4, PRUNE2, ETNPPL, GRIN2C, ANKH, TBC1D9B, GOLGA7B, NKAIN2, UNC5A, DTNA, MLLT6, GSK3A, ARF3, C10orf90, SLC22A17, MAP6D1, SLC60A1, PPP2R5B, CNTN2, ADAM11, ALDOC, DNM3, STRN, CPE, IQSEC2
